Gene list: foxm1
Species: Homo sapiens
Database: Harmonizome dataset GeneRIF Biological Term Annotations
Description: forkhead box M1. The protein encoded by this gene is a transcriptional activator involved in cell proliferation. The encoded protein is phosphorylated in M phase and regulates the expression of several cell cycle genes, such as cyclin B1 and cyclin D1. Several transcript variants encoding different isoforms have been found for this gene. [provided by RefSeq, Jul 2011] (NCBI Entrez Gene Database, 2305)
Set type: biological term
Association: gene-biological term associations from literature-supported statements describing functions of genes
Measurement: association by literature curation

Genes (77):
- PRDX3 (peroxiredoxin 3)
- SP1 (Sp1 transcription factor)
- CDKN1B (cyclin dependent kinase inhibitor 1B)
- PPP2R2A (protein phosphatase 2 regulatory subunit Balpha)
- SMAD3 (SMAD family member 3)
- MELK (maternal embryonic leucine zipper kinase)
- CENPF (centromere protein F)
- ETV5 (ETS variant transcription factor 5)
- BTG2 (BTG anti-proliferation factor 2)
- CDK1 (cyclin dependent kinase 1)
- SOD2 (superoxide dismutase 2)
- SUMO2 (small ubiquitin like modifier 2)
- BCR (BCR activator of RhoGEF and GTPase)
- E2F1 (E2F transcription factor 1)
- HELLS (helicase, lymphoid specific)
- CEP55 (centrosomal protein 55)
- MAPK8 (mitogen-activated protein kinase 8)
- PPARG (peroxisome proliferator activated receptor gamma)
- HSF1 (heat shock transcription factor 1)
- MIR342 (microRNA 342)
- RB1 (RB transcriptional corepressor 1)
- STMN1 (stathmin 1)
- AR (androgen receptor)
- CDK4 (cyclin dependent kinase 4)
- TP53 (tumor protein p53)
- CDC6 (cell division cycle 6)
- CDC25A (cell division cycle 25A)
- LDHA (lactate dehydrogenase A)
- HIF1A (hypoxia inducible factor 1 subunit alpha)
- TWIST1 (twist family bHLH transcription factor 1)
- ANXA1 (annexin A1)
- PLAUR (plasminogen activator, urokinase receptor)
- SKP2 (S-phase kinase associated protein 2)
- FOXM1 (forkhead box M1)
- MIR370 (microRNA 370)
- LIF (LIF interleukin 6 family cytokine)
- PLK1 (polo like kinase 1)
- MYBL2 (MYB proto-oncogene like 2)
- FLT3 (fms related receptor tyrosine kinase 3)
- NCOA3 (nuclear receptor coactivator 3)
- SIRT1 (sirtuin 1)
- BRCA2 (BRCA2 DNA repair associated)
- PTGS2 (prostaglandin-endoperoxide synthase 2)
- CXCL12 (C-X-C motif chemokine ligand 12)
- CDH1 (cadherin 1)
- MAPK3 (mitogen-activated protein kinase 3)
- NR1H3 (nuclear receptor subfamily 1 group H member 3)
- ATM (ATM serine/threonine kinase)
- ERBB2 (erb-b2 receptor tyrosine kinase 2)
- SNAI2 (snail family transcriptional repressor 2)
- LIN9 (lin-9 DREAM MuvB core complex component)
- AURKB (aurora kinase B)
- ESR1 (estrogen receptor 1)
- CTNNB1 (catenin beta 1)
- MIR494 (microRNA 494)
- TGFB1 (transforming growth factor beta 1)
- YWHAZ (tyrosine 3-monooxygenase/tryptophan 5-monooxygenase activation protein zeta)
- FOXO3 (forkhead box O3)
- AKT1 (AKT serine/threonine kinase 1)
- BRIP1 (BRCA1 interacting DNA helicase 1)
- CDKN1A (cyclin dependent kinase inhibitor 1A)
- EXO1 (exonuclease 1)
- SMAD4 (SMAD family member 4)
- PRKAA1 (protein kinase AMP-activated catalytic subunit alpha 1)
- NBN (nibrin)
- CHEK2 (checkpoint kinase 2)
- UHMK1 (U2AF homology motif kinase 1)
- GLI2 (GLI family zinc finger 2)
- CAV1 (caveolin 1)
- ACP5 (acid phosphatase 5, tartrate resistant)
- FIS1 (fission, mitochondrial 1)
- CCNA2 (cyclin A2)
- ESR2 (estrogen receptor 2)
- STAT3 (signal transducer and activator of transcription 3)
- MYB (MYB proto-oncogene, transcription factor)
- PEBP1 (phosphatidylethanolamine binding protein 1)
- NPM1 (nucleophosmin 1)
